Disease: isolated elevated serum creatine phosphokinase levels
Species: Drosophila melanogaster
Database: Alliance of Genome Resources disease annotations
Description: An inherited metabolic disorder characterized by elevated serum creatine kinase levels in the absence of muscle weakness or other symptoms that has material basis in in some cases in heterozygous mutation in the CAV3 gene on chromosome 3p25.3.
Identifier: DOID:0111338
Synonyms: CPK, ELEVATED SERUM; Creatine Phosphokinase, Elevated Serum; idiopathic hyperCKemia; isolated hyperCKemia
Parent terms: is a autosomal dominant disease; is a inherited metabolic disorder
Evidence codes: IEA electronic annotation

Associated genes (1):
- CG6938 (uncharacterized protein): implicated via orthology, IEA based on ANO5 (Hsa)
